GO term: nucleoside triphosphate catabolic process
Species: Rattus norvegicus
Database: Gene Ontology annotations
Description: The chemical reactions and pathways resulting in the breakdown of a nucleoside triphosphate, a compound consisting of a nucleobase linked to a deoxyribose or ribose sugar esterified with triphosphate on the sugar.
Identifier: GO:0009143
Synonyms: nucleoside triphosphate breakdown; nucleoside triphosphate catabolism; nucleoside triphosphate degradation
Parent terms: is a catabolic process; is a nucleoside triphosphate metabolic process
Child terms with annotated genes: ITP catabolic process (1); CTP catabolic process (1); UTP catabolic process (1)
Aspect: biological process
Evidence codes: IBA biological aspect of ancestor; IEA electronic annotation; ISO sequence orthology; ISS sequence or structural similarity

Genes annotated directly (6):
- Itpa (inosine triphosphatase): involved in, IEA
- Entpd3 (ectonucleoside triphosphate diphosphohydrolase 3): acts upstream of or within, ISO
- Enpp1 (ectonucleotide pyrophosphatase/phosphodiesterase 1): involved in, IBA; ISO
- Dctpp1 (dCTP pyrophosphatase 1): involved in, IEA; ISS; ISO
- Enpp3 (ectonucleotide pyrophosphatase/phosphodiesterase 3): involved in, IBA; ISO
- Smpdl3a (sphingomyelin phosphodiesterase, acid-like 3A): involved in, ISS; ISO

Further genes annotated to more specific terms (1):
- Entpd7 (ectonucleoside triphosphate diphosphohydrolase 7)
